Organism: Mus musculus
Source: MSigDB 2026.2.Mm, Mammalian Phenotype Ontology

Members (13):
Adamts7, Cby1, Ccr4, Clca1, Fnip1, Hspg2, Lamc2, Napa, Npsr1, Pald1, Pla2g4a, Sp7, Traj18

Set: MP_DECREASED_AIRWAY_RESISTANCE
reduced opposition to flow of air caused by the forces of friction, measured as the ratio of driving pressure to the rate of air flow
Exact source: MP:0010936
